amino acid transmembrane transport (GO:0003333)
Caenorhabditis elegans, WormEnrichr library GO Biological Process GeneRIF

Set type: genes linked to the term through PubMed papers that mention both

Genes (15):
- kvs-4 (BTB domain-containing protein;putative voltage-gated potassium channel subunit kvs-4)
- glr-5 (GLutamate Receptor family (AMPA))
- casy-1 (Calsyntenin C-terminal domain-containing protein;Secreted calsyntenin-1)
- rab-10 (Ras-related protein Rab-10)
- mod-5 (Transporter)
- dat-1 (Sodium-dependent dopamine transporter)
- sup-1 (Protein SUP-1)
- mgl-2 (G-protein coupled receptors family 3 profile domain-containing protein)
- glr-1 (Glutamate receptor 1)
- glr-2 (Glutamate receptor 2)
- exc-4 (Chloride intracellular channel exc-4)
- hrg-1 (Heme transporter hrg-1)
- sol-1 (Suppressor of lurcher protein 1)
- unc-101 (AP-1 complex subunit mu-1-I;MHD domain-containing protein)
- unc-50 (Protein unc-50)
